Organism: Drosophila melanogaster
Source: FlyBase phenotype annotations (phenotypic class, or the anatomical structure affected)
Aspect: phenotypic class

Genes whose perturbation gives this phenotype (2):
- ppk (pickpocket): ppk<Δ16> PMID:41045928
- ppk19 (pickpocket 19): ppk19<MI02888> PMID:36319833

Further genes annotated to more specific terms (24):
Bcat BckdhA BckdhB brp CG10984 CG44249 Chpf Chsy Dad Dbct DCAF12 Dld Echs1 mir-2b-1 Nlg2 rhea shop snRNA:U12 snRNA:U1:21D snRNA:U1:82Eb snRNA:U1:95Ca snRNA:U1:95Cb snRNA:U1:95Cc Tango2

Phenotype: abnormal larval locomotory behavior
Any abnormality in larval locomotory behavior (GO:0008345), which is defined as 'Locomotory behavior in a larval (immature) organism.'.
Identifier: FBcv:0007528
Parent terms: is a abnormal locomotor behavior
Child terms with annotated genes: increased rate of larval locomotory behavior (1); decreased rate of larval locomotory behavior (23)
